Structure: P6.pp
Species: Caenorhabditis elegans
Database: Alliance of Genome Resources curated wild-type expression
Description: cell, posteior daughter of P6.p
Identifier: WBbt:0006988
Parent terms: is a post-embryonic cell

Genes expressed here (34):
- alx-1 (Apoptosis-linked gene 2-interacting protein X 1): (Nematoda Life Stage, in situ reporter) PMID:16236769
- apx-1 (Anterior pharynx in excess protein 1;Delta-like protein;EGF-like domain-containing protein): (Nematoda Life Stage, in situ reporter) PMID:14960273
- cdf-1 (Cation diffusion facilitator family protein 1;Zinc transporter 1): (Nematoda Life Stage, in situ reporter) PMID:12015965
- cki-2 (Cyclin-dependent kinase inhibitor domain-containing protein): (Nematoda Life Stage, in situ reporter) PMID:19597327
- cwn-2 (Protein Wnt-2): (Nematoda Life Stage, in situ reporter) PMID:16930586
- daf-12 (Nuclear hormone receptor HR3;Nuclear hormone receptor family member daf-12): (Nematoda Life Stage, in situ reporter) PMID:10859169
- ddb-1 (DNA damage-binding protein 1): (Nematoda Life Stage, in situ reporter) PMID:17145765
- dre-1 (F-box domain-containing protein;F-box protein dre-1): (Nematoda Life Stage, in situ reporter) PMID:17336909
- dsl-1 (Delta-like protein dsl-1): (Nematoda Life Stage, in situ reporter) PMID:14960273
- ect-2 (Protein ECT2): (Nematoda Life Stage, in situ reporter) PMID:16170304
- egl-17 (uncharacterized protein): (Nematoda Life Stage, in situ reporter) PMID:14752159; (Nematoda Life Stage, in situ reporter) PMID:12710960
- egl-18 (Putative transcription factor egl-18): (Nematoda Life Stage, in situ reporter) PMID:14975731; (Nematoda Life Stage, in situ reporter) PMID:12399309
- egl-20 (Protein Wnt): (Nematoda Life Stage, in situ reporter) PMID:16930586
- eor-1 (C2H2-type domain-containing protein;Zinc finger protein): (Nematoda Life Stage, in situ reporter) PMID:12130541
- eor-2 (EOR-2): (Nematoda Life Stage, in situ reporter) PMID:12130541
- eps-8 (SAM domain-containing protein;SH3 domain-containing protein): (Nematoda Life Stage, in situ reporter) PMID:16688213; (Nematoda Life Stage, immunohistochemistry) PMID:16688213
- hst-2 (Heparan sulfate 2-O-sulfotransferase hst-2): (Nematoda Life Stage, in situ reporter) PMID:15671174
- lag-2 (Protein lag-2): (Nematoda Life Stage, in situ reporter) PMID:21596897; (Nematoda Life Stage, in situ reporter) PMID:14960273
- let-23 (Receptor tyrosine-protein kinase let-23;receptor protein-tyrosine kinase): (Nematoda Life Stage, in situ reporter) PMID:32053105
- let-765 (Protein strawberry notch homolog): (Nematoda Life Stage, in situ reporter) PMID:20230814
- lin-12 (lin-12/Notch intracellular domain): (Nematoda Life Stage, in situ reporter) PMID:8647389
- lin-25 (Protein lin-25): (Nematoda Life Stage, immunohistochemistry) PMID:9806929
- lin-36 (Protein lin-36): (Nematoda Life Stage, in situ reporter) PMID:10393123
- lin-44 (Abnormal cell lineage protein 44): (L3 larva Ce, RNA in situ) PMID:30700527
- mom-2 (Protein mom-2): (Nematoda Life Stage, in situ reporter) PMID:16930586
- nlp-26 (Neuropeptide-Like Protein): (L2 larva Ce, in situ reporter) PMID:32439759; (L3 larva Ce, in situ reporter) PMID:32439759
- plx-1 (Sema domain-containing protein): (Nematoda Life Stage, in situ reporter) PMID:11959816; (Nematoda Life Stage, in situ reporter) PMID:15936335
- sel-2 (Putative neurobeachin homolog): (Nematoda Life Stage, in situ reporter) PMID:17215302
- smp-1 (Sema domain-containing protein;Semaphorin-1A): (Nematoda Life Stage, in situ reporter) PMID:15936335
- sur-2 (Mediator of RNA polymerase II transcription subunit 23): (Nematoda Life Stage, in situ reporter) PMID:7557379
- syg-2 (Nephrin;Synaptogenesis protein syg-2): (Nematoda Life Stage, in situ reporter) PMID:15035988
- vang-1 (Vang-like protein): (Nematoda Life Stage, in situ reporter) PMID:18724937
- vav-1 (Protein vav;Protein vav-1): (Nematoda Life Stage, in situ reporter) PMID:16239437
- ZK795.3 (Brix domain-containing protein ZK795.3): (Nematoda Life Stage, in situ reporter) PMID:15877817
